NDUFS8 (Homo sapiens): relations recorded in MSigDB transcription factor motif sets

NDUFS8 has its expression controlled by SF1; YY1.